# LHX4 (LIM homeobox 4)

Organism: Homo sapiens
Source: TFLink, small-scale evidence

Targets (1):
- POU1F1 (POU class 1 homeobox 1): inferred by curator [TFe_via_DoRothEA, TRRUST]; PMID 29087512, 15998782, 22458515
